Set: preoptic region, right
Species: Homo sapiens
Database: Harmonizome dataset Allen Brain Atlas Adult Human Brain Tissue Gene Expression Profiles
Set type: tissue
Association: gene-tissue associations by differential expression of gene across tissues
Measurement: gene expression by microarray

High expression (1643):
OR2M2, NUP50, ZNF674, GPRASP2, SDHAF4, F9, HTR6, TAOK2, PNMA2, FGF6, NOC4L, TCEAL5, PCNP, FOXJ3, ADAM8, RNGTT, GSPT2, MORF4L2, AIG1, LCE2A, SSTR4, EAPP, GLOD4, RAB2A, SLC30A10,
N4BP2, LRRC37A3, HTR1B, RFX1, LINC00574, PUM1, PNMA8A, UCN3, DCX, RNF215, CLIC5, SLC25A36, EIF3H, POLR1A, PCDH17, SLC39A9, LINC00467, ANKRD36BP2, BEX4, JAK3, CT45A1, DTD1, HCG4B, OR5AP2, FAM117B,
ZMYM4, BEX3, ALKAL1, SHBG, EZHIP, RSPRY1, CHIA, ZDHHC1, ZNF322P1, LOC155060, TSPYL3, CEACAM19, FAM13B, RCC1, MAGEH1, PCDHB1, LOC284412, CBX1, EMILIN3, TCEAL8, ANKRD17, ZFP37, OR52N2, KRTAP4-3, KRT71,
FCRL2, IL18R1, DCST2, UGT2B17, A2ML1, BRINP3, MIR646HG, LOC400590, CACNG1, LINC00602, GAD2, USP51, ALPI, ZCCHC10, EDEM3, GORASP2, RIOX1, GPRASP1, LPAL2, PJA1, WDR5, MAP10, MEAF6, FBRSL1, BUB3,
N4BP1, ZNF37A, RETN, ZNF114, DMRTC1, GORAB, SIX3, SLC39A5, ARRB1, ZNF658, HDGFL3, IGDCC4, DDX6, OGFOD1, B3GNT7, CIROZ, LOC644135, FLJ38379, CABP4, IREB2, ACOT9, MRGPRE, CSTF3, CYP2D7, ZNF569,
MYH7, TOMM20L, RAN, NEU2, DCT, CDPF1, AIFM2, LOC441228, HGSNAT, ACAD10, KRT78, GABRR1, GNG8, PEG3, SOX3, SUPT20HL1, ZNF239, OC90, DYTN, ZFHX4-AS1, RAPSN, HAS1, ECE2, ZFAND1, RADX,
RLIMP3, ZCCHC12, SCYL2, HCG22, PABPC1L2A, MATR3, PGAP1, OR4A15, UBR1, PLA2G12B, METTL2A, CCL18, TUSC3, KRTAP3-1, MAGEL2, LHFPL7, TOP1MT, DNAJB7, NPRL3, SLC67A2, SLC7A6, LINC00652, ZNF665, ZNF512, PRDM10-DT,
OR5A1, CHST4, APOBEC3B, LRRC24, MEST, CEP41, CT45A6, ALKBH1, LINC02907, DUS3L, RARS1, ASIP, TFF2, PGAP4, PYGO2, ATE1, TMEM114, G3BP2, KISS1, USP27X, OR2T12, SLX4IP, PEX2, FBRS, LOC100129492,
USP24, LOC440792, GREB1L, CADM1, SIX6, KLHL25, BOD1, GLIS2, TMEM14EP, TRAPPC3L, SHISA5, STAT5B, ST8SIA2, RLIM, ZNF771, TCF20, CHRNB2, L3MBTL1, HES5, TRO, RBMY1A3P, PGR, RRM2, POLR1HASP, NUDT3,
ISL1, PRRT4, ICAM4, FLT3LG, IPMK, RAB9B, DEFB121, DNAH14, RAP2C, ABCA11P, GSTM2, TRPM5, IZUMO1R, SCFD1, SEBOX, H1-1, H4C4, NLRP4, MEFV, SMARCA2, PRMT2IP, AMIGO3, OXT, ACRBP, FNDC3A,
ACTA1, ZNF614, SCO1, PRELID3A, ACP6, RUBCN, BEX5, FPR2, STK32A, SERPINE1, OR7A10, SYT10, LOC100132306, NLRP6, LSM5, MMGT1, GHRH, JUND, TMEM201, DHDH, DGKK, NEXMIF, NTF4, MED21, ANKLE1,
PSMA6, PGRMC2, ZNF428, PGBD2, DKFZP434F142, PPM1M, MYO3A, SLC26A11, SOX11, RWDD2A, RIMBP3, TTC19, TMED8, S100A5, INTS12, LINC00310, ZNRF2P1, NOTUM, LILRA4, TCEAL3, FAM229B, NIPSNAP2, TMEM278, KRTAP4-11, ZBED10P,
HMGB1, VWA7, LOC100507530, OXTR, MAJIN, GREB1, AVP, ZNF33B, NFIL3, M6PR, SIMC1, PI3, MC3R, RPN2, DRC1, PKP1, CNOT9, CATSPER4, PRKG1, ADAM20, OR7E91P, AHI1, CASKIN1, GAL, KIR3DL3,
PCTP, NDUFB2-AS1, ANKRD55, LYRM2, FAM169A, ZNF668, ADNP, SHISAL2A, NAP1L3, LOC389705, HSPB9, CRYGA, COMMD6, OR2B2, RD3, FAM133A, IMPACT, TTC8, RAB18, STGC3, KRABD4, ZCCHC7, SOX15, TRIM42, ERH,
SLC10A5, OR1S1, RAET1K, KRTAP19-5, WNT4, ZNF33A, PCGF5, GLT8D1, HMHB1, ZNF483, HMGB1P1, LOC100128364, RNF2, RPL13AP17, TBX19, MRGPRX4, TBC1D32, RAPH1, TMEM185B, CCDC70, VAX1, ZNF280A, LOC100272217, LOC100288798, ZCCHC18,
OR1E1, ALOX12P2, IGSF1, NKAP, SEMG1, LINC01249, OR51S1, CYP2W1, MSI1, N4BP2L1, TFPI2, ANKRD44, PEX26, WDR75, PANX3, GSTM3, UGDH, SCGB3A1, KRTAP23-1, DPY19L2P3, CTHRC1, ATXN10, DNAAF3, KDELR3, DLX2,
RMI1, KLHDC10, SUOX, PTGER3, SAA1, ACE, GCM1, ZFR2, POMK, DNAJC24, TAS2R60, FUBP1, CXCR2P1, SRP72, KRTAP4-5, VWCE, OR10V1, FAM163A, PATE3, GSTM1, ST8SIA4, ERLEC1, DLX1, CXCL2, SLC7A3,
TMEM196, PPY, EBF4, KCNA6, SLC3A1, CCDC71L, NTMT2, AFF4, IDO1, FFAR2, LRRC55, PTCRA, SHFL, TMEM130, LINC00997, UGT2B10, CLPSL1, OMP, ACTL10, ZKSCAN3, SMIM11, ZNF280B, CD200, C19orf44, ELAC1,
CSRNP3, TRDN, OLMALINC, ANKFN1, SSBP2, PRR15, BEX1, NOL7, TAF9B, LSM12, MARCHF10, TEX101, PSME2, LOC728613, CYP4Z1, LNP1, MINPP1, AUTS2, HNRNPH2, DNAJA4, ZNF92, PRRG3, RRP1B, THNSL1, ZNF580,
PLXNC1, LOC150519, HNRNPAB, HAND1, CDK15, PIP, MUC12, WDR19, CIMIP2C, DIRAS3, ZNF846, LOC646517, BTBD18, PIK3R5, DLG5, ZFYVE27, NUDT21, LTB4R2, NBDY, TMEM106B, ZNF718, MANEAL, NAALADL2, OR2A1, SOX1,
IKZF4, COPS2, DYRK4, BCL2L10, MED28, PLA2G10, GABRE, ADAMTS14, GPR176, ZNF138, CFC1, THSD7B, DCHS1, DNAAF4, RGS22, GTF2I, GLB1, BORCS8, ACTL7A, TZMP1, WDR35, SNRPEP4, SEMA4B, DCAF12L2, LRFN5,
PEG10, S1PR3, HS6ST2, CC2D2A, PLAC8, LOC100128108, NPY6RP, TEAD1, GFPT1, OR4C15, IL38, FBXO36, ZNF341, ARVP6125, PODN, GPR6, GRAP, RNPC3, KDM2A, CSMD3, CCL15, AJM1, ZNF474, MAGED2, PKIA,
NUDT17, ETNK1, PTGFRN, BSND, MRPL1, ZNF334, FRMD3, FBXL13, KCNK5, RBM6, CNOT7, PRDM12, AOC2, MRPS6, IFT52, RBM43, PPM1F, ESRP2, RSL24D1, C1orf226, KIF26B, PROP1, CXXC4, RHBDD2, PPCDC,
H2BC3, LOC650157, OPA3, OR52R1, KLLN, SLC5A3, IQUB, CCDC187, ADCYAP1R1, SNX19, ZNF570, INSM2, GABRQ, WDR82, CCDC74A, USP30-AS1, MRPL57, SPIN4, ZFHX4, ARFGAP2, ZNF268, LOC100132977, RAB3GAP2, NAGS, H1-0,
SPMIP8, GSC2, GTF2IRD2P1, NRROS, NDUFB1, ENO4, IFT88, PAPPA2, ETFBKMT, TRNT1, ZMYND12, SERF1B, PCSK4, KDELR2, PRSS45P, C17orf107, METAP1D, GYG2, PLCXD3, SCARF2, SLC12A1, STAB1, LRTM3, NPAP1, ZNF585B,
GABRA3, CFAP126, LOC644762, UGT1A9, LINC00205, OR2Z1, CST7, OR11H12, TNFAIP2, CLTRN, SKP1, PTGFR, MAGED4B, PAQR7, SLC22A4, FARSB, KCTD10, HAPLN3, OPN1SW, IL34, TSPYL2, ARSD, FURIN, HELZ, MRGPRD,
DLK2, FLVCR1, KLB, MEF2D, GOLM1, JRKL, PDLIM4, EFNA4, C1QTNF9B, CDC73, CIBAR2, FPGT, KRTAP22-1, TAB2, LOC100128288, IL6, EBPL, IGSF5, XXYLT1, SPOUT1, ZNF10, YPEL4, SRP19, HDC, ERO1A,
PPP1R11, FGFBP3, DIAPH1, MRPS33, VWA5A, KRTAP5-9, CREBRF, NONO, OPN1MW, ANGPT4, BHLHE23, CNGA3, GPHB5, CCDC30, FERD3L, C4BPA, FAM222A-AS1, FBXL2, PLA2G4E, ALMS1P1, DOCK7, RAD17, CHAC2, HNRNPK, POU2F2,
ABAT, NUDT10, CCL24, IQCK, CDK5R2, LDOC1, PEX3, GSTA2, QPCT, ALG12, NXF2, FOXI3, CLCC1, COX6B2, CDKL4, GTPBP10, IKZF5, C2CD4A, IRF2BPL, OR7E5P, LOC100294033, RASSF10, NUTM2F, SMAGP, TMEM67,
CHRDL2, B3GNT1, NHSL2, ABRAXAS1, TMEM187, TMEM63C, SMN2, FANCL, OR10W1, PAGE1, CLDN19, LOC284072, TLE6, ARHGAP36, LCN1, STK26, ERCC8, CFAP61, SPMIP9, ZNF624, SLC35B3, NCAM2, CPA4, EID2B, HOXB-AS3,
RGMB, KRTAP3-2, SPRR2G, ZNF648, CLVS1, KRTAP19-4, CHORDC1, LOC388692, ISYNA1, TXLNGY, CD300LB, KRTAP10-2, ZNF396, GPHA2, CIMAP1B, LOC643201, METTL5, VBP1, EMP2, SVIL, SNRPD1, FOXJ1, SLC30A9, PABPC5, OR2T33,
ZNF93, TNMD, ANO2, PSMB4, TCTN2, WBP11, OR10G3, FREM3, SPICE1, TMX4, OR6K2, MRPL42, NME3, SCN9A, GGH, SCN5A, GGNBP1, SLC2A4RG, IPO4, CIMAP2, SMTNL1, GSTP1, CFAP47, ZNF639, CATIP,
CALHM3, GPR149, CITED1, GJB3, ASB9, PRTG, KIAA0586, LOC728392, OR7G2, ZNF717, PHOSPHO2, ALX1, PRSS8, MSGN1, MTRFR, AKAP7, PCDH15, MTMR8, ZNF264, SULT1C4, MTREX, ITGA9, MLLT1, ELANE, TLR9,
ZNF711, ZNF254, ERAS, UNG, AMBN, CCDC74B, CTBP1-DT, HMGB3P22, ZC3H14, LOC646999, ZNF19, MFSD8, ZNF853, HENMT1, MAPK1IP1L, FAM201A, CT45A3, SCN3A, NDN, UNC119B, S1PR1, CSNK1G3, PREPL, FCRL5, ANTXR1,
SOX21, KCNJ5, ADGRF3, KRTAP13-1, RUNDC3B, TSR1, GJD3, UBAP1L, RIPPLY3, GAL3ST4, TRH, LINC01233, ZNF675, RBM18, WDR55, EID1, STRAP, SPINT3, SCARNA17, ENKUR, CNGA1, TAAR8, LRRC36, PODXL2, RMND1,
LRRC40, C11orf21, ERBB4, OR7C2, DAP3, TBC1D10A, WDR48, MIR137HG, TRIM64EP, MPP2, TPSG1, CFAP300, NGRN, NANOS1, SCGN, TACR2, RFNG, CRISPLD1, SETMAR, RCN2, PLA2G2D, SMARCD3, PNPLA5, MID2, CDH2,
GNG10, SMARCAD1, CHUK, NOP9, ZCCHC17, ZNF735, FITM2, PFN4, CCDC28A, NTS, NRP2, SCML4, BICC1, LCE1D, GPRASP3, SDC2, PNN, PAPOLG, PINLYP, IL23A, SFMBT2, ZC3HAV1L, PRMT6, ZNF626, KRTAP5-8,
LOC100129455, PROKR2, GIPC3, LMAN2L, TAF1B, SUPT3H, RIPK1, CWC15, ST6GALNAC2, CEP20, PTGIR, NCCRP1, OPHN1, RABGEF1, FHL1, NBN, RND3, TAS2R9, SKIL, MYDGF, MARVELD1, PPP2R3B, TSPAN33, SGSM1, POTEI,
MIPOL1, UBR5, DRC8, CALCR, TM6SF2, CYP4F8, BARX1, PHF13, TCEAL1, FMO2, PRB4, EID3, NIPAL1, CELF6, CELA1, OVCH1, GAD1, XPNPEP2, GCH1, TTLL10, SLC22A1, ZDBF2, DNAJC10, IL17A, DLEC1,
DERL3, CEPT1, SLC22A17, CCDC163, SHPK, PRSS57, FSD1L, GDNF, KRABD5, CITED4, ADRA2A, IFNA1, NPC1L1, ACOT12, LOC283861, NRP1, CRIM1, USP11, JMJD1C-AS1, ARL6, FOXP4, HEYL, NACAD, PACRG, DYNC2I2,
TFR2, HIPK3, OR6C2, PTGDR, SYNRG, TSPAN6, ZNF155, PSPH, LOC400099, POR, FABP5P3, GRB10, CDK3, SPATA31J1, FAM86C1P, KCND1, EPHX3, SNRPF, FUT5, TMEM126B, ANKRD40CL, NHS, SLC9A6, SUCO, NEK11,
C22orf42, NEIL2, NPHP1, SGSH, DNALI1, TIMP3, HTATSF1, TCEAL7, RNASE13, LOC729973, KRT17P5, CDC42, NCR3, GSX1, PALM3, FOLR1, SCAPER, CR1, PRF1, C19orf25, NDOR1, ECEL1, MFAP4, EIF1AY, SPNS2,
GALR2, SLC16A8, GRPR, FIP1L1, ROMO1, KRT15, NOP56, NXF5, MYOZ1, TPST1, KRTAP5-2, DOCK11, EML4, KRTAP17-1, FRG1, MYLK3, ZNF252P, ZNF703, AMMECR1, TM2D3, QRFPR, ARMCX2, IFT140, DLX6, AURKB,
GEMIN5, MYOZ2, HACD3, DQX1, HSPH1, GPR35, MRPL13, FBXO42, DLL4, GPR12, RPL39L, RALYL, SERHL2, LRRC61, MUC1, LYPLAL1, CTAGE15, NFU1, SERPINE2, CDYL2, LCOR, CALY, B3GALNT1, TM9SF3, CCDC97,
OR52B6, CDK7, MARCHF7, OR8J1, IRF5, DTWD1, TMEM17, GDF6, CKAP4, PIPOX, KCTD20, RPS29, C3orf70, NDUFAF7, DCDC1, PTPRG, ASB4, SNAI3, BCAS2, ZMYM3, DCC, SPINT2, OR13H1, PPCS, CHODL,
LOC100130256, ZNF805, FSTL3, RPS6KA6, LOXL1, LSAMP, PCYOX1, TMEM263, FCN3, ADRB3, COL6A5, PRKACG, POC5, MCOLN3, VARS1, SST, ABI3BP, SREK1, NOP58, SLC29A3, PPIL1, MUC6, ZFHX3, SARNP, PNOC,
C2orf76, ZNF681, LYPD1, CCNC, IL12RB1, CCDC181, ARHGAP42, STON2, CKM, RNF151, VSIG2, XRCC5, TRUB1, CHPT1, GPR139, FSIP1, ABHD4, TTC14, LOC730101, TEX9, GPR179, ZSWIM4, FCER2, ADIG, EPHA5-AS1,
TRPV6, LINC00334, LINC00471, SMCO4, PLSCR4, KRTAP10-12, RAB39B, TAF1A, LTB4R, OR4N2, OR5V1, DPEP3, LOC401127, PPP1R42, H4C8, CMTM2, HSFY1, DZIP3, LINGO2, CDKAL1, PIH1D2, BLVRA, HPX-2, MAEA, NSUN7,
TBCEL, PMEL, TMED10P1, NLGN4X, FRMPD3, GABRG1, ARSF, PDE7B, TADA1, PIK3AP1, OTP, KIRREL1, IZUMO2, MED4, LRRIQ1, UBE2D3, TYW3, RXYLT1, NUS1, INTU, ADH4, HAAO, SCTR, GPBAR1, CHST5,
ZNF492, METTL15, DNAI7, CDKL2, H4C2, PCDHB19P, ZNF81, DEFB124, IFT70B, ZC2HC1A, RXFP3, FGD3, CASP8, RNPS1, H4C9, PTPRJ, SSR4, LHX3, MIEF2, NAA25, SLC36A2, ZNF225, CCDC170, HEBP1, OR2T1,
UBXN2A, LINC01278, WIPF3, MBNL3, MAFA, F2RL2, MOGS, HSDL2-AS1, LPCAT1, YME1L1, PPIL4, ZMYND10, HCN3, FUT6, TMOD2, VPS8, PRR3, H4C14, CCDC71, LRRC9, DEFB118, C19orf12, LONRF2, ULK4, AVPR1A,
CAPN12, LY6G6C, GNS, CDRT4, ADAM29, SPSB4, NPFFR1, NCSTN, CPAMD8, FGF13, RNF128, METTL4, TNFSF14, COX6A2, IPO8, ADORA2A, DR1, TRPC6, DKK4, SRP9, PRAF2, SLC25A14, SEPHS1P4, CXCL1, AOC1,
NLGN1, HSDL1, SPACA9, CD300A, MANEA, SLC6A16, PAX1, MOV10, GSTA3, ODAM, ATAD3C, DDX24, C11orf16, ASAH2, INPP5D, CCL25, MGAT4C, FUCA1, RNF187, SAMD3, LYSET, TMEM131, LOC100132062, LINC00671, SPMIP5,
ZNF860, LOC113230, CCL5, CTAGE4, CCNT2, PFDN4, BBS4, UTF1, ESPL1, GHSR, TMEM135, IL33, AIRE, USP35, KIFC1, HMGN1, CYB5D1, MCCC2, CCDC191, ASCL5, ZNF540, GLRA2, IL7R, KCNH6, SIM1,
B4GALNT3, HLTF, LOC643085, SNX31, DNAJB9, CTRB2, ARHGAP18, ZNF74, CEP43, SOAT2, PRUNE1, TPTE, KRT85, TTPA, SCN7A, PLD6, DPEP1, GNAS, QNG1, EFHC2, CEP290, ARHGEF17, MAOB, MAST1, DNAL1,
TET2, GPR78, OR4K2, COL11A1, PARP8, ELN, TRIM66, EGFEM1P, ZNF780B, GPN1, ODAD4, GPR119, TLX1, QPCTL, CNGB1, TMEM106C, FATE1, VAT1L, TEX26, MYCL, STK33, C11orf96, CLDN6, ILDR2, USP14,
IQCN, HAUS4, SACK1E, MTCP1, PTK7, FLJ42393, PLEKHA3, LPIN2, TIGD4, CACNA1B, TOR1A, BTF3L4, DUS4L, MOCS3, IFT81, CLEC18B, ATP13A5, KLF12, ZNF791, AP1S2, TMEM35A, CCL17, SCGB1D1, IRAK2, OPRM1,
TPRX1, IFT74, FZR1, CHST13, NKRF, SMAD2, YWHAQ, CR2, RAB3B, PSMB1, PNPLA4, MED12, DYNLT2B, SLC35B4, ACTRT1, FABP5, CERS5, AK8, SARAF, PRKACB, ZNF431, SLC22A3, SNORD81, RASSF9, XPR1,
CXCR1, AZI2, DEUP1, IL17REL, KLHL33, EFNB1, STARD3NL, TBC1D27P, SPATA6L, PLPPR2, MLF1, LYZL1, LPA, SNX7, TACSTD2, ADAM7, CSF3R, LOC642852, FANK1, TRAF3IP2, ZNF621, FOXB1, NDUFAF6, MYBL2, FAM9B,
ARHGAP27P1, TCEAL9, ANKRD20A8P, TMEM234, ADAM6, ARPIN, LOC284648, ZNF84, AARD, MLNR, DDX10P2, LRRC34, MOCOS, IL20RB, OR3A3, SRI, GJA10, MRPL50, ASB12, SIGLEC15, SAMD5, TEKT2, SMCR8, TLR10, MRPS10,
MRPL46, RGS16, TMEM100, ANKRD20A5P, TCAM1P, FAM91A1, BCDIN3D, DPYSL3, CALHM6, SHC1, TMEM179, FBXL19-AS1, PCDHGB2, EFHB, CCDC91, LRRC74BNL, LRP2BP, AEBP1, PENK, C5, MUC3B, MARCHF1, IGSF10, GMIP, ARHGEF15,
DTNA, SLC13A5, RRAGA, IFI35, OR10P1, HMGA2, EEF1AKMT1, VPREB3, PFN3, WNT6, FGFR4, ZNF733P, ELAPOR1, B3GAT2, NUDT19, MAMLD1, C8orf88, SDHAF3, SDHAF2, SPATA4, S1PR2, UPK2, GPC3, MRM1, C2orf81,
ATP10D, LARS1, HSF1, HMGB3P1, MRPS17, FNDC9, CIMIP6, NPVF, ATG2B, CPO, POLR2J2, ZNF542P, ZFP62, POMC, OR5F1, DNAJC15, GATA6, DDC, KLK12, GHR, CELSR3, PDCD4-AS1, ZFHX2, WNK4, BTG3,
QSOX1, ERAP1, H2BC21, SRSF5, MINAR2, TMEM91, KLHL21, NANP, LUC7L, ESD, LRRC26, FZD5, TMSB4Y, ATXN3, RCN1, MCFD2, GDPD2, DUOXA2, RUNX2, ABCB6, C9orf163, F2R, GNAZ, ALDOA, OR2AT4,
GLRA3, FGD2, DNAH6, ZZZ3, TRPC1, UTP23, DONSON, HCRTR1, SLC27A1, EIF3M, SPIN2A, CDC14A, DLK1, ATP2C2, DNAI4, IYD, POM121L4P, LIX1L, LOC389199, C4BPB, NAA50, GPR143, TTLL3, NUDT11, CCDC81,
SMR3A, ODF2L, STXBP4, PLK3, RPS26P11, MNAT1, INPP5F, GUSBP1, UPF2, PLXNA3, UNC13D, CPLANE1, FBLN1, TXNDC5, SMARCA1, RPL26L1, FAM86B1, HSPA13
